Organism: Homo sapiens
Source: DSigDB
Evidence: approved drug, PubChem bioassay activity

Targets (2):
- ADRA1D (adrenoceptor alpha 1D): IC50 4.772 uM
- CHRM2 (cholinergic receptor muscarinic 2): IC50 2.951 uM

Compound: hydroxychloroquine
